microRNA set: KPNA6
Species: Homo sapiens
Database: miEAA, miRTarBase mature

microRNAs (114):
- hsa-let-7a-5p
- hsa-let-7b-5p
- hsa-miR-106a-5p
- hsa-miR-106b-5p
- hsa-miR-1237-3p
- hsa-miR-1248
- hsa-miR-1252-3p
- hsa-miR-1253
- hsa-miR-1292-3p
- hsa-miR-1293
- hsa-miR-133a-3p
- hsa-miR-133b
- hsa-miR-1468-3p
- hsa-miR-150-5p
- hsa-miR-17-5p
- hsa-miR-186-3p
- hsa-miR-1915-3p
- hsa-miR-1976
- hsa-miR-198
- hsa-miR-19a-3p
- hsa-miR-19b-3p
- hsa-miR-202-5p
- hsa-miR-20a-5p
- hsa-miR-20b-5p
- hsa-miR-221-3p
- hsa-miR-222-3p
- hsa-miR-24-3p
- hsa-miR-26a-5p
- hsa-miR-26b-5p
- hsa-miR-300
- hsa-miR-302a-3p
- hsa-miR-302b-3p
- hsa-miR-302c-3p
- hsa-miR-302d-3p
- hsa-miR-302e
- hsa-miR-30a-5p
- hsa-miR-30b-5p
- hsa-miR-30c-5p
- hsa-miR-30d-5p
- hsa-miR-30e-5p
- hsa-miR-3124-3p
- hsa-miR-3125
- hsa-miR-3185
- hsa-miR-323a-5p
- hsa-miR-337-3p
- hsa-miR-3617-5p
- hsa-miR-3646
- hsa-miR-3685
- hsa-miR-3688-3p
- hsa-miR-372-3p
- hsa-miR-373-3p
- hsa-miR-374c-5p
- hsa-miR-378a-3p
- hsa-miR-381-3p
- hsa-miR-384
- hsa-miR-3916
- hsa-miR-3927-5p
- hsa-miR-4279
- hsa-miR-4281
- hsa-miR-4434
- hsa-miR-4438
- hsa-miR-4516
- hsa-miR-4527
- hsa-miR-4531
- hsa-miR-4699-5p
- hsa-miR-4722-3p
- hsa-miR-4726-3p
- hsa-miR-4755-3p
- hsa-miR-5006-5p
- hsa-miR-516b-5p
- hsa-miR-519d-3p
- hsa-miR-520a-3p
- hsa-miR-520b-3p
- hsa-miR-520c-3p
- hsa-miR-520d-3p
- hsa-miR-520e-3p
- hsa-miR-520g-3p
- hsa-miR-520h
- hsa-miR-526b-3p
- hsa-miR-532-3p
- hsa-miR-548aj-5p
- hsa-miR-548aw
- hsa-miR-548f-5p
- hsa-miR-548g-5p
- hsa-miR-548x-5p
- hsa-miR-5692a
- hsa-miR-5703
- hsa-miR-6077
- hsa-miR-615-3p
- hsa-miR-619-5p
- hsa-miR-627-3p
- hsa-miR-641
- hsa-miR-6503-5p
- hsa-miR-6504-3p
- hsa-miR-655-3p
- hsa-miR-662
- hsa-miR-6727-3p
- hsa-miR-6747-3p
- hsa-miR-6750-3p
- hsa-miR-6753-3p
- hsa-miR-6764-5p
- hsa-miR-6778-3p
- hsa-miR-6807-5p
- hsa-miR-6840-3p
- hsa-miR-6859-5p
- hsa-miR-6868-3p
- hsa-miR-7-5p
- hsa-miR-7107-3p
- hsa-miR-7151-3p
- hsa-miR-876-3p
- hsa-miR-877-3p
- hsa-miR-92a-3p
- hsa-miR-93-5p
- hsa-miR-98-5p
